GO term: positive regulation of DNA metabolic process
Species: Gallus gallus
Database: Gene Ontology annotations
Description: Any process that activates or increases the frequency, rate or extent of the chemical reactions and pathways involving DNA.
Identifier: GO:0051054
Synonyms: positive regulation of DNA metabolism; up regulation of DNA metabolic process; up-regulation of DNA metabolic process; upregulation of DNA metabolic process
Parent terms: is a positive regulation of macromolecule metabolic process; is a regulation of DNA metabolic process
Regulates: positively regulates DNA metabolic process
Child terms with annotated genes: positive regulation of telomere maintenance (22); positive regulation of DNA repair (66); positive regulation of DNA replication (20); positive regulation of DNA recombination (33); positive regulation of DNA strand elongation (1); positive regulation of strand invasion (1); positive regulation of mitochondrial DNA metabolic process (1); positive regulation of DNA biosynthetic process (9)
Aspect: biological process
Evidence codes: IEA electronic annotation

Genes annotated directly (1):
- INO80 (INO80 complex subunit): involved in, IEA

Further genes annotated to more specific terms (104):
BRCA1, SHLD2, ENDOG, STN1, ACTR2, PAXIP1, EYA1, CTC1, ATRX, SMARCA5, EYA2, MRE11, MSH2, DHX36, E2F8, FAF1, YEATS4, YY2, TNKS, FGF10, SIRT1, HELQ, CCDC117, SMCHD1, ACTR8,
VPS72, SLF1, CDT1, TP53BP1, WDR48, RAD51AP1, BRD8, FANCB, ATM, TRIM28, NBN, RIF1, ABRAXAS1, DNA2, BRPF3, PARN, RNF8, INO80D, EP400, EYA3, EPC2, E2F7, SPIRE1, MGMT, HDGFRP2,
EGFR, HMCES, BRCC3, NFRKB, ING3, RNF126, DBF4, BRE, FGFR4, HDAC10, UIMC1, SPIRE2, PTGES3, TNKS2, PCNA, WRN, PARP1, PIAS4, GNL3, GLI1, CREBBP, EYA4, NPAS2, TFRC, SHLD3,
RTEL1, PARP3, PDGFRB, SMOC2, CLCF1, POT1, RNF168, SLX4, EREG, HGF, BABAM1, RAD50, TIMELESS, SLF2, ACTL6A, ERCC6, PMS2, PRKDC, KMT5B, FAM168A, SKP2, NABP2, DBF4B, ATAD5, DDX11,
BAZ1A, MRGBP, FOXM1, INO80C
